Organism: Drosophila melanogaster
Source: FlyBase phenotype annotations (phenotypic class, or the anatomical structure affected)

Genes whose perturbation gives this phenotype (4):
- corto (corto): corto<420> PMID:11810228
- E(z) (Enhancer of zeste): E(z)<Trm> PMID:11729158
- ph-d (polyhomeotic distal): ph-d<2> PMID:7958995; ph-d<2> PMID:3920476; ph-d<4> PMID:7958995; 2 more
- ph-p (polyhomeotic proximal): ph-p<4> PMID:7958995; ph-p<2> PMID:7958995

Further genes annotated to more specific terms (21):
Antp, Rala, Hsp83, H, sc, gig, Np, lfl, Hcf, mir-bft, Su(var)3-7, hid, neb, defl, brm, sna, IKKepsilon, Sy, ac, Nab2, Ras64B

Phenotype: postpronotum
Posterior (lateral) region of the pronotum that is visible from the dorsal perspective as a bump anterolateral to the mesonotum (Ferris, 1950; Fabian et al., 2016).
Identifier: FBbt:00004562
Parent terms: is a sclerite; part of pronotum
Child terms with annotated genes: humeral bristle (23)
